# regulation of extracellular matrix organization

Organism: Homo sapiens
Source: Harmonizome dataset GO Biological Process Annotations 2023
Set type: biological process
Association: gene-biological process associations from curated gene annotations
Measurement: association by literature curation

Any process that modulates the frequency, rate or extent of extracellular matrix organization. (Gene Ontology, GO_1903053)

Genes (24):
- AEBP1 (AE binding protein 1)
- AGT (angiotensinogen)
- ANGPTL7 (angiopoietin like 7)
- AXIN2 (axin 2)
- CEL (carboxyl ester lipase)
- DDR1 (discoidin domain receptor tyrosine kinase 1)
- DDR2 (discoidin domain receptor tyrosine kinase 2)
- EFEMP2 (EGF-like fibulin extracellular matrix protein 2)
- FGFR4 (fibroblast growth factor receptor 4)
- LAMA1 (laminin subunit alpha 1)
- LAMA2 (laminin subunit alpha 2)
- LAMB1 (laminin subunit beta 1)
- LAMB2 (laminin subunit beta 2)
- LAMC1 (laminin subunit gamma 1)
- LRP1 (LDL receptor related protein 1)
- NID1 (nidogen 1)
- NOTCH1 (notch receptor 1)
- PRDM5 (PR/SET domain 5)
- RB1 (RB transcriptional corepressor 1)
- RIC1 (RIC1 partner of RAB6A GEF complex)
- RUNX1 (RUNX family transcription factor 1)
- SLC2A10 (solute carrier family 2 member 10)
- TIE1 (tyrosine kinase with immunoglobulin like and EGF like domains 1)
- ZNF469 (zinc finger protein 469)

Link: http://amigo.geneontology.org/amigo/term/GO_1903053
